Gene set: renal filtration cell differentiation
Species: Homo sapiens
Database: Harmonizome dataset GO Biological Process Annotations 2023
Description: The process in which a relatively unspecialized cell acquires specialized structural and/or functional features of a renal filtration cell. Renal filtration cells are specialized cells of the renal system that filter fluids by charge, size or both. Differentiation includes the processes involved in commitment of a cell to a specific fate and its subsequent development to the mature state. (Gene Ontology, GO_0061318)
Link: http://amigo.geneontology.org/amigo/term/GO_0061318
Set type: biological process
Association: gene-biological process associations from curated gene annotations
Measurement: association by literature curation

Genes (6):
BASP1, CD24, KLF15, PROM1, PTPRO, WT1
